FXYD7 (Homo sapiens): relations recorded in MSigDB transcription factor motif sets

FXYD7 has its expression controlled by PAX4; RFX1.